Organism: Drosophila melanogaster
Source: FlyEnrichr library GO Biological Process GeneRIF Predicted zscore
Set type: genes predicted for the term from their co-expression with genes already linked to it

Genes (132):
- shakB (shaking B)
- Toll-6 (Toll-6)
- Nf1 (Neurofibromin 1)
- Ace (Acetylcholine esterase)
- rut (rutabaga)
- Nep3 (Neprilysin 3)
- Actbeta (Activin-beta)
- Ggamma1 (G protein gamma subunit 1)
- jeb (jelly belly)
- Gfrl (Glial cell line-derived neurotrophic family receptor-like)
- Tace (tace)
- stmA (stambha A)
- Galphao (G protein alpha subunit o)
- ps (pasilla)
- Sh (Shaker)
- brp (bruchpilot)
- Galphaq (G protein alpha subunit q)
- Nlg3 (Neuroligin 3)
- comt (comatose)
- RhoGAPp190 (Rho GTPase activating protein p190)
- Zyx (Zyxin)
- nSyb (neuronal Synaptobrevin)
- Sema1a (Semaphorin 1a)
- ths (thisbe)
- Pka-C1 (Protein kinase, cAMP-dependent, catalytic subunit 1)
- RabX4 (RabX4)
- side (sidestep)
- Dap160 (Dynamin associated protein 160)
- Octalpha2R (alpha2-adrenergic-like octopamine receptor)
- fred (friend of echinoid)
- cpo (couch potato)
- Lgr1 (Leucine-rich repeat-containing G protein-coupled receptor 1)
- Dop1R2 (Dopamine 1-like receptor 2)
- Nrx-1 (Neurexin 1)
- Tob (Transducer of ERBB2)
- ICA69 (Islet cell autoantigen 69 kDa)
- Blimp-1 (Blimp-1)
- FMRFaR (FMRFamide Receptor)
- tau (tau)
- Rh7 (Rhodopsin 7)
- Aplip1 (APPL-interacting protein 1)
- sNPF (short neuropeptide F precursor)
- cpx (complexin)
- mei-P26 (meiotic P26)
- Hs3st-B (Heparan sulfate 3-O sulfotransferase-B)
- Eip93F (Ecdysone-induced protein 93F)
- Cadps (Calcium-dependent secretion activator)
- sgg (shaggy)
- CASK (CASK)
- Cds (CDP-diacylglycerol synthase)
- Rab3 (Rab3)
- pHCl-1 (pH-sensitive chloride channel 1)
- nwk (nervous wreck)
- VGlut (Vesicular glutamate transporter)
- Alk (Anaplastic lymphoma kinase)
- Sik2 (Salt-inducible kinase 2)
- Hr38 (Hormone receptor-like in 38)
- Syt4 (Synaptotagmin 4)
- Atg1 (Autophagy-related 1)
- norpA (no receptor potential A)
- futsch (futsch)
- robo3 (roundabout 3)
- rdgB (retinal degeneration B)
- cmpy (crimpy)
- Mef2 (Myocyte enhancer factor 2)
- Dscam2 (Down syndrome cell adhesion molecule 2)
- slgA (sluggish A)
- 2mit (2mit)
- rg (rugose)
- Ten-a (Tenascin accessory)
- sns (sticks and stones)
- Lis-1 (Lissencephaly-1)
- pan (pangolin)
- Snap25 (Synaptosomal-associated protein 25kDa)
- AGO1 (Argonaute-1)
- beat-Ia (beaten path Ia)
- Oamb (Octopamine receptor in mushroom bodies)
- shi (shibire)
- Pur-alpha (Purine-rich binding protein-alpha)
- 5-HT1A (5-hydroxytryptamine (serotonin) receptor 1A)
- wit (wishful thinking)
- mGluR (metabotropic Glutamate Receptor)
- Lar (Leukocyte-antigen-related-like)
- sr (stripe)
- Hr3 (Hormone receptor 3)
- Dop1R1 (Dopamine 1-like receptor 1)
- fwe (flower)
- dnc (dunce)
- miple1 (midkine and pleiotrophin 1)
- sdt (stardust)
- Pdp1 (PAR-domain protein 1)
- Dh44-R1 (Diuretic hormone 44 receptor 1)
- unc-104 (uncoordinated-104)
- 5-HT2B (5-hydroxytryptamine (serotonin) receptor 2B)
- Syn (Synapsin)
- shep (alan shepard)
- Sxl (Sex lethal)
- Shal (Shaker cognate l)
- Rbfox1 (RNA-binding Fox protein 1)
- Hs3st-A (Heparan sulfate 3-O sulfotransferase-A)
- Pde6 (Phosphodiesterase 6)
- qvr (quiver)
- ey (eyeless)
- bchs (blue cheese)
- Plc21C (Phospholipase C at 21C)
- lap (like-AP180)
- dlg1 (discs large 1)
- Cow (Carrier of Wingless)
- DopEcR (Dopamine/Ecdysteroid receptor)
- elav (embryonic lethal abnormal vision)
- alphaSnap (alpha Soluble NSF attachment protein)
- Nlg2 (Neuroligin 2)
- TkR86C (Tachykinin-like receptor at 86C)
- tow (target of wingless)
- Ddc (Dopa decarboxylase)
- eIF4EHP (eukaryotic translation initiation factor 4E homologous protein)
- unc79 (uncoordinated 79)
- Appl (beta amyloid protein precursor-like)
- Lrp4 (LDL receptor related protein 4)
- toy (twin of eyeless)
- unc-13 (unc-13)
- chn (charlatan)
- Tusp (tusp)
- csw (corkscrew)
- Schip1 (Schwannomin interacting protein 1)
- Atpalpha (Na pump alpha subunit)
- Pvf3 (PDGF- and VEGF-related factor 3)
- Rbp (RIM-binding protein)
- Syt1 (Synaptotagmin 1)
- CaMKII (Calcium/calmodulin-dependent protein kinase II)
- tutl (turtle)
- pum (pumilio)

Gene set: anesthesia-resistant memory (GO:0007615)
